Organism: Mus musculus
Source: MSigDB 2026.2.Mm, GO biological process

Members (14):
Cdk5rap1, Fastkd2, Gtpbp3, Hsd17b10, Mettl8, Mto1, Nsun4, Ptcd1, Rpusd4, Trit1, Trmt10c, Trmt5, Trmu, Trub2

Gene list: GOBP_MITOCHONDRIAL_RNA_MODIFICATION
mitochondrial RNA modification
Exact source: GO:1900864
